GO term: lymphocyte migration into lymphoid organs
Species: Mus musculus
Database: Gene Ontology annotations
Description: The movement of a lymphocyte within the lymphatic system into lymphoid organs such as lymph nodes, spleen or Peyer's patches, and its subsequent positioning within defined functional compartments such as sites of cell activation by antigen.
Identifier: GO:0097021
Parent terms: is a lymphocyte migration
Child terms with annotated genes: lymphocyte migration into lymph node (4)
Aspect: biological process
Evidence codes: IEA electronic annotation; IMP mutant phenotype; ISO sequence orthology; ISS sequence or structural similarity

Genes annotated directly (8):
- Crtam (cytotoxic and regulatory T cell molecule): involved in, IMP PMID:24687959
- Nedd9 (neural precursor cell expressed, developmentally down-regulated gene 9): involved in, IMP PMID:16148091
- Cadm1 (cell adhesion molecule 1): involved in, IMP PMID:24687959
- Artn (artemin): involved in, IMP PMID:17322904
- Fut7 (fucosyltransferase 7): involved in, IMP PMID:8752218
- Lrp12 (low density lipoprotein-related protein 12): acts upstream of or within, IMP (occurs in T cell) PMID:37330909
- Gpr25 (G protein-coupled receptor 25): involved in, ISS; IEA; ISO
- Ext1 (exostosin glycosyltransferase 1): acts upstream of or within, IMP (part of immune system process) PMID:21093315

Further genes annotated to more specific terms (3):
- Ccr7 (C-C motif chemokine receptor 7)
- Fut4 (fucosyltransferase 4)
- Wnk1 (WNK lysine deficient protein kinase 1)
